Organism: Rattus norvegicus
Source: Gene Ontology annotations
Aspect: biological process
Evidence codes: IBA biological aspect of ancestor; ISO sequence orthology; ISS sequence or structural similarity

Genes annotated directly (2):
- Mterf2: involved in, IBA
- Mterf1: involved in, ISS; IBA; ISO

GO term: termination of mitochondrial transcription
A transcription termination process that completes the production of a primary mitochondrial transcript.
Identifier: GO:0006393
Synonyms: mitochondrial transcription termination; RNA transcription termination from mitochondrial promoter
Parent terms: is a mitochondrial RNA metabolic process; is a DNA-templated transcription termination; part of mitochondrial transcription
